corneal epithelial cell
Danio rerio, Alliance of Genome Resources curated wild-type expression

Identifier: ZFA:0009264
Synonyms: corneal epithelial cells
Parent terms: is a squamous epithelial cell
Aspect: zebrafish anatomy

Genes expressed here (5):
- col17a1a (collagen, type XVII, alpha 1a): (Hatching:Long-pec, RNA in situ) PMID:26786512
- dnajc9 (DnaJ heat shock protein family (Hsp40) member C9): (Adult, immunohistochemistry) PMID:26786512
- kera (keratocan): (Adult, RNA in situ) PMID:17965408
- scinla (scinderin like a): (Pharyngula:Prim-5, RNA in situ) PMID:17576137
- zgc:92380 (zgc:92380): (Larval:Day 5, RNA in situ) PMID:32555736
